# TG(18:1(11Z)/20:4(8Z,11Z,14Z,17Z)/22:4(7Z,10Z,13Z,16Z))

Organism: Homo sapiens
Source: Harmonizome dataset HMDB Metabolites of Enzymes
Set type: metabolite
Association: protein-metabolite associations by manual literature curation
Measurement: association by literature curation

Genes (34):
- APOA1 (apolipoprotein A1)
- APOA4 (apolipoprotein A4)
- APOA5 (apolipoprotein A5)
- APOB (apolipoprotein B)
- APOC3 (apolipoprotein C3)
- APOE (apolipoprotein E)
- CD36 (CD36 molecule (CD36 blood group))
- CEL (carboxyl ester lipase)
- CES1 (carboxylesterase 1)
- CETP (cholesteryl ester transfer protein)
- CPT1A (carnitine palmitoyltransferase 1A)
- CPT1B (carnitine palmitoyltransferase 1B)
- CPT2 (carnitine palmitoyltransferase 2)
- DGAT1 (diacylglycerol O-acyltransferase 1)
- DGAT2 (diacylglycerol O-acyltransferase 2)
- LIPA (lipase A, lysosomal acid type)
- LIPC (lipase C, hepatic type)
- LIPE (lipase E, hormone sensitive type)
- LIPF (lipase F, gastric type)
- LIPG (lipase G, endothelial type)
- LPL (lipoprotein lipase)
- MGLL (monoglyceride lipase)
- MOGAT1 (monoacylglycerol O-acyltransferase 1)
- MOGAT2 (monoacylglycerol O-acyltransferase 2)
- MOGAT3 (monoacylglycerol O-acyltransferase 3)
- MTTP (microsomal triglyceride transfer protein)
- P4HB (prolyl 4-hydroxylase subunit beta)
- PLB1 (phospholipase B1)
- PNLIP (pancreatic lipase)
- PNLIPRP1 (pancreatic lipase related protein 1)
- PNLIPRP2 (pancreatic lipase related protein 2 (gene/pseudogene))
- PNPLA3 (patatin like domain 3, 1-acylglycerol-3-phosphate O-acyltransferase)
- PNPLA4 (patatin like domain 4, phospholipase and triacylglycerol lipase)
- SLC27A1 (solute carrier family 27 member 1)

Link: http://www.hmdb.ca/metabolites/HMDB49609
